Organism: Homo sapiens
Source: GenCC gene-disease validity submissions

Genes (1):
- ATOH7 (atonal bHLH transcription factor 7): strong (autosomal recessive, Labcorp Genetics (formerly Invitae)) PMID:11493566 PMID:20395239; limited (unknown, Labcorp Genetics (formerly Invitae)) PMID:25414181; strong (autosomal recessive, G2P) PMID:21441919 PMID:22068589; strong (autosomal recessive, PanelApp Australia) PMID:11493566 PMID:22068589

Disease: persistent hyperplastic primary vitreous, autosomal recessive
Identifier: MONDO:0009097
